# abnormal circulating gonadotropin level

Organism: Mus musculus (genes given as human orthologs)
Source: Harmonizome dataset MPO Gene-Phenotype Associations
Set type: phenotype
Association: gene-phenotype associations from phenotyping studies of knockout mice
Measurement: association by various assays depending on phenotype

aberrant blood concentration of the peptide hormones that stimulate gonadal functions such as gametogenesis and sex steroid hormone production in the ovary and the testis (Mammalian Phenotype Ontology, MP_0003361)

Genes (77):
ACVR2A ADCYAP1 ADRA1B ADRM1 AFP AMH AR BCL2L2 BGLAP CDK4 CDKN2D CGA CHST8 CLOCK CORT CRTC1 CYP19A1 DHH DRD2 ESR1 ESR2 FANCL FOXN1 FOXO3 FSHB
FSHR GABBR1 GDF9 GHR GNRH1 GNRHR GPR3 INHA INHBA INHBB IRS2 JUND KISS1 KISS1R KIT LAMA2 LATS1 LHCGR LHX3 LHX9 LIN28A MARK2 MRC1 NHLH2 NOS1
NOS2 NPC1 NPEPPS NR1H3 NTRK2 OTX2 PCYT1B PGR PLK4 POU1F1 PRL PRLR PROP1 PSEN1 PTDSS2 PTGS2 SIRT1 SIX5 SOD1 SST TAF4B TRHR UBE2Q1 UTP14C VDR
VIP XPA

Link: http://www.informatics.jax.org/searches/Phat.cgi?id=MP:0003361
